Gene list: PMC7806951-mmc2.xlsx-CS-HBE VS HBE Hyper up-geneId
Species: Homo sapiens
Database: Enrichr library Rummagene signatures
Study: PMC7806951
Set type: gene sets mined from supplementary tables of open-access papers
Resource: https://rummagene.com/

Labelled up (21):
- APOLD1 (apolipoprotein L domain containing 1)
- CCDC69 (coiled-coil domain containing 69)
- DDX19A (DEAD-box helicase 19A)
- FOSL2 (FOS like 2, AP-1 transcription factor subunit)
- GSDMC (gasdermin C)
- MBP (myelin basic protein)
- MID1IP1 (MID1 interacting protein 1)
- MUC5AC (mucin 5AC, oligomeric mucus/gel-forming)
- PFKFB3 (6-phosphofructo-2-kinase/fructose-2,6-biphosphatase 3)
- PLXNA3 (plexin A3)
- PSCA (prostate stem cell antigen)
- PTGS2 (prostaglandin-endoperoxide synthase 2)
- RCSD1 (RCSD domain containing 1)
- RFFL (ring finger and FYVE like domain containing E3 ubiquitin protein ligase)
- SERPINB3 (serpin family B member 3)
- SERPINB4 (serpin family B member 4)
- SLC45A4 (solute carrier family 45 member 4)
- SRPX2 (sushi repeat containing protein X-linked 2)
- STAG2 (STAG2 cohesin complex component)
- TMC5 (transmembrane channel like 5)
- ZSWIM1 (zinc finger SWIM-type containing 1)
